Organism: Homo sapiens
Source: miEAA, miRTarBase mature

microRNAs (9):
- hsa-miR-580-5p
- hsa-miR-3942-3p
- hsa-miR-30e-3p
- hsa-miR-30a-3p
- hsa-miR-6505-3p
- hsa-miR-340-5p
- hsa-miR-499b-5p
- hsa-miR-30d-3p
- hsa-miR-4494

microRNA set: KCTD6
